INSM2 (Homo sapiens): relations recorded in curated interaction databases

INSM2 interacts with ONECUT1 (BIND) [PMID 14988562]; RECQL4 (BioGRID) [PMID 29229926]; RHOU (BioGRID) [PMID 26598620]; TRIM23 (BioGRID) [PMID 35844135]; ZSCAN1 (IntAct/BioGRID) [PMID 20211142].